Organism: Mus musculus
Source: TransmiR v3, ChIP-seq

Level 1: binding at a predicted promoter (187):
mmu-mir-101c, mmu-mir-103-2, mmu-mir-107, mmu-mir-1191b, mmu-mir-12181, mmu-mir-12185, mmu-mir-12188, mmu-mir-12191, mmu-mir-12198, mmu-mir-12200, mmu-mir-12201, mmu-mir-12202, mmu-mir-12204, mmu-mir-1224, mmu-mir-1249, mmu-mir-129-2, mmu-mir-129b, mmu-mir-132, mmu-mir-139, mmu-mir-1668, mmu-mir-182, mmu-mir-183, mmu-mir-1843a, mmu-mir-185, mmu-mir-1931,
mmu-mir-1933, mmu-mir-1941, mmu-mir-1942, mmu-mir-1948, mmu-mir-1954, mmu-mir-1962, mmu-mir-1964, mmu-mir-207, mmu-mir-212, mmu-mir-219b, mmu-mir-22, mmu-mir-23a, mmu-mir-23b, mmu-mir-24-1, mmu-mir-24-2, mmu-mir-26a-1, mmu-mir-26b, mmu-mir-27a, mmu-mir-27b, mmu-mir-297a-2, mmu-mir-297a-3, mmu-mir-297a-4, mmu-mir-297b, mmu-mir-297c, mmu-mir-3064,
mmu-mir-3074-2, mmu-mir-338, mmu-mir-345, mmu-mir-350, mmu-mir-466a, mmu-mir-466b-1, mmu-mir-466b-2, mmu-mir-466b-3, mmu-mir-466b-4, mmu-mir-466b-5, mmu-mir-466b-6, mmu-mir-466b-7, mmu-mir-466b-8, mmu-mir-466c-1, mmu-mir-466c-2, mmu-mir-466c-3, mmu-mir-466d, mmu-mir-466e, mmu-mir-466f-1, mmu-mir-466f-2, mmu-mir-466f-3, mmu-mir-466g, mmu-mir-466h, mmu-mir-466l, mmu-mir-466m,
mmu-mir-466n, mmu-mir-466o, mmu-mir-466p, mmu-mir-467a-1, mmu-mir-467a-10, mmu-mir-467a-2, mmu-mir-467a-3, mmu-mir-467a-4, mmu-mir-467a-5, mmu-mir-467a-6, mmu-mir-467a-7, mmu-mir-467a-8, mmu-mir-467a-9, mmu-mir-467b, mmu-mir-467c, mmu-mir-467d, mmu-mir-467e, mmu-mir-5107, mmu-mir-5121, mmu-mir-5123, mmu-mir-6236, mmu-mir-6367, mmu-mir-6374, mmu-mir-6406, mmu-mir-6409,
mmu-mir-669a-1, mmu-mir-669a-10, mmu-mir-669a-11, mmu-mir-669a-12, mmu-mir-669a-2, mmu-mir-669a-3, mmu-mir-669a-4, mmu-mir-669a-5, mmu-mir-669a-6, mmu-mir-669a-7, mmu-mir-669a-8, mmu-mir-669a-9, mmu-mir-669b, mmu-mir-669c, mmu-mir-669d, mmu-mir-669d-2, mmu-mir-669e, mmu-mir-669f, mmu-mir-669g, mmu-mir-669h, mmu-mir-669i, mmu-mir-669j, mmu-mir-669k, mmu-mir-669l, mmu-mir-669m-1,
mmu-mir-669m-2, mmu-mir-669o, mmu-mir-669p-1, mmu-mir-669p-2, mmu-mir-670, mmu-mir-684-2, mmu-mir-6896, mmu-mir-6916, mmu-mir-6919, mmu-mir-6927, mmu-mir-6935, mmu-mir-6936, mmu-mir-6940, mmu-mir-6956, mmu-mir-6982, mmu-mir-6994, mmu-mir-6996, mmu-mir-6999, mmu-mir-7000, mmu-mir-7003, mmu-mir-7004, mmu-mir-7006, mmu-mir-7011, mmu-mir-7012, mmu-mir-7023,
mmu-mir-7034, mmu-mir-7036a, mmu-mir-7037, mmu-mir-7042, mmu-mir-7045, mmu-mir-7046, mmu-mir-7049, mmu-mir-705, mmu-mir-7051, mmu-mir-7053, mmu-mir-7055, mmu-mir-7062, mmu-mir-7063, mmu-mir-707, mmu-mir-7116, mmu-mir-7118, mmu-mir-713, mmu-mir-7211, mmu-mir-7220, mmu-mir-7222, mmu-mir-7233, mmu-mir-7237, mmu-mir-7578, mmu-mir-762, mmu-mir-7653,
mmu-mir-7655, mmu-mir-7675, mmu-mir-7683, mmu-mir-8100, mmu-mir-8102, mmu-mir-8111, mmu-mir-8115, mmu-mir-8116, mmu-mir-8120, mmu-mir-879, mmu-mir-96, mmu-mir-9768

Level 2: binding at a promoter supported by high-throughput data (51):
- mmu-mir-6941
- mmu-mir-706
- mmu-mir-130b
- mmu-mir-546
- mmu-mir-5104
- mmu-mir-6974
- mmu-mir-7077
- mmu-mir-6955
- mmu-mir-3473g
- mmu-mir-6991
- mmu-mir-7078
- mmu-mir-8107
- mmu-mir-449b
- mmu-mir-142a
- mmu-mir-16-1
- mmu-mir-3960
- mmu-mir-694
- mmu-mir-146a
- mmu-mir-7082
- mmu-mir-6989
- mmu-mir-320
- mmu-mir-15b
- mmu-mir-1958
- mmu-mir-7a-1
- mmu-mir-681
- mmu-mir-301b
- mmu-mir-7001
- mmu-mir-1967
- mmu-mir-7032
- mmu-mir-26a-2
- mmu-mir-2861
- mmu-mir-16-2
- mmu-mir-449a
- mmu-mir-7647
- mmu-mir-6947
- mmu-mir-1192
- mmu-mir-1898
- mmu-mir-7043
- mmu-mir-6998
- mmu-mir-15a
- mmu-mir-719
- mmu-mir-103-1
- mmu-mir-6952
- mmu-mir-5125
- mmu-mir-32
- mmu-mir-3112
- mmu-mir-7212
- mmu-mir-6924
- mmu-mir-449c
- mmu-mir-3102
- mmu-mir-6371

Transcription factor: Ebf1 (early B cell factor 1)
